Organism: Dictyostelium discoideum
Source: Gene Ontology annotations
Aspect: cellular component
Evidence codes: IBA biological aspect of ancestor; IEA electronic annotation; ISS sequence or structural similarity

Genes annotated directly (4):
- atg1 (ULK family protein kinase): is active in, IBA | located in, ISS; IEA
- atg18 (WD repeat domain phosphoinositide-interacting family protein): is active in, IBA | located in, IEA
- atg5 (autophagy protein 5): is active in, IBA | located in, IEA
- rab1B (Rab GTPase): located in, ISS; IEA

Genes annotated directly: is active in, IBA (5):
wdr45l DDB_G0285767 atg12 DDB_G0271538 tipD

Genes annotated directly: located in, IEA (7):
- DDB_G0279059 (mannose-6-phosphate receptor domain-containing protein)
- DDB_G0286699 (hypothetical protein)
- DDB_G0292610 (hypothetical protein)
- atg17 (autophagy-related protein 17)
- DDB_G0282057 (hypothetical protein)
- atg9 (autophagy protein 9)
- DDB_G0277419 (hypothetical protein)

GO term: phagophore assembly site membrane
A cellular membrane associated with the phagophore assembly site.
Identifier: GO:0034045
Synonyms: PAS membrane
Parent terms: is a membrane; part of phagophore assembly site
